Gene list: PMC4690424-40478 2015 265 MOESM1 ESM.xlsx-Supplementary Table 9-Supplementary Table 9 Genetic Changes Associated With Survival In IDH And TP53 ATRX Mutated Gliomas TP53
Species: Homo sapiens
Database: Enrichr library Rummagene transcription factors
Study: PMC4690424
Set type: gene sets mined from supplementary tables of open-access papers
Resource: https://rummagene.com/

Genes (119):
DNAH7 MYH13 DNAH2 MYH8 LZTR1 LRP1 ZBTB20 AFF2 SEMA3C DRD5 KCNB2 C3 PKHD1 DCAF12L2 ABCB1 MKI67 DNAH3 NF1 GABRA6 NUP210L TP53 MYH4 EGFR HRNR SMARCA4
DSG3 KRTAP4-11 FCGBP RYR3 DSP COL6A3 CHD9 SPTA1 MYH2 PCDH19 RB1 PIK3CA SCN9A RELN MACF1 CNTNAP2 MUC17 FAT2 NOTCH1 DNAH8 SYNE1 STAG2 EPPK1 BCOR TCF12
TSHZ2 ADGRV1 KEL FRAS1 CACNA1E CELSR3 PCLO NLRP5 CDH18 LRP1B LRP2 ATRX DMD HSPG2 DCAF12L1 USH2A IDH2 GRIN2A KIF2B ABCA13 TPTE FBN2 MUC2 HMCN1 CIC
TAF1 PTEN RP1 MUC5B SDK1 CSMD3 THSD7B APOB RIMS2 SCN10A TRRAP ADGRF5 CDKN2A PDGFRA TAF1L NEB COL1A2 SLC6A3 ABCC9 FLG2 FUBP1 DNAH9 ARID1A PIK3R1 AHNAK2
SPAG17 IDH1 KDR RYR2 OBSCN DNAH5 CHD8 DOCK5 TTN HCN1 MUC16 F5 MROH2B TPTE2 TCHH MUC4 COL22A1 DNAH11 MYO3A
